Organism: Nakaseomyces glabratus CBS 138
Source: Gene Ontology annotations
Aspect: biological process
Evidence codes: IEA electronic annotation

Genes annotated directly (1):
- CAGL0E03608g: acts upstream of or within, IEA

Further genes annotated to more specific terms (7):
CAGL0B02013g, CAGL0H03245g, CAGL0K04411g, GCN2, GCN3, SNF1, YPK2

GO term: negative regulation of TOR signaling
Any process that stops, prevents, or reduces the frequency, rate or extent of TOR signaling.
Identifier: GO:0032007
Synonyms: down regulation of TOR signaling pathway; down-regulation of TOR signaling pathway; downregulation of TOR signaling pathway; negative regulation of target of rapamycin signaling pathway; negative regulation of target of rapamycin signalling pathway; negative regulation of TOR signaling pathway
Parent terms: is a regulation of TOR signaling; is a negative regulation of intracellular signal transduction
Regulates: negatively regulates TOR signaling
Child terms with annotated genes: negative regulation of TORC2 signaling (1); negative regulation of TORC1 signaling (6)
